Gene set: Infection By Candida Albicans
Species: Homo sapiens
Database: Harmonizome dataset DisGeNET Gene-Disease Associations
Link: https://www.disgenet.org/browser/0/1/0/C0276680
Set type: disease
Association: gene-disease associations curated from genetic association studies
Measurement: genetic association by data aggregation from genome-wide association and other genetic association studies

Genes (30):
APCS, ATG5, CASP1, CHI3L1, CLEC7A, IFNB1, IL13, IL17A, IL1B, INPP5D, ISG15, LGALS3, MAP3K7, MAPK8, MEFV, NLRP3, NR5A2, P2RX5, PRKCD, PTCH1, RIPK1, RIPK3, SERPINB6, SH2D1A, SOCS1,
TLR2, TNF, TRAF3IP2, TRAF6, ZC3H12A
